PD228662
Homo sapiens, Probes & Drugs

Targets (4):
- IMPA1 (inositol monophosphatase 1): biochemical pActivity 5.55
- ALDH1A1 (aldehyde dehydrogenase 1 family member A1): biochemical pActivity 4.6
- POLB (DNA polymerase beta): biochemical pActivity 6.9
- HTT (huntingtin): biochemical pActivity 5.25
